# Lysinuric protein intolerance

Organism: Homo sapiens
Source: Enrichr library Rare Diseases AutoRIF Gene Lists
Set type: genes associated with a disease
Resource: https://amp.pharm.mssm.edu/geneshot/

Genes (62):
- NOS2 (nitric oxide synthase 2)
- IGF1 (insulin like growth factor 1)
- LAT (linker for activation of T cells)
- TG (thyroglobulin)
- CXCL8 (C-X-C motif chemokine ligand 8)
- TFAP2A (transcription factor AP-2 alpha)
- STX11 (syntaxin 11)
- PRF1 (perforin 1)
- LYST (lysosomal trafficking regulator)
- CTNS (cystinosin, lysosomal cystine transporter)
- SLC7A9 (solute carrier family 7 member 9)
- TFAP2C (transcription factor AP-2 gamma)
- SLC3A1 (solute carrier family 3 member 1)
- PCCB (propionyl-CoA carboxylase subunit beta)
- SLC3A2 (solute carrier family 3 member 2)
- UNC13D (unc-13 homolog D)
- BTK (Bruton tyrosine kinase)
- SLC6A8 (solute carrier family 6 member 8)
- G6PD (glucose-6-phosphate dehydrogenase)
- CXCL9 (C-X-C motif chemokine ligand 9)
- SLC7A7 (solute carrier family 7 member 7)
- HP (haptoglobin)
- CASP3 (caspase 3)
- SLC34A2 (solute carrier family 34 member 2)
- CASP8 (caspase 8)
- RAB27A (RAB27A, member RAS oncogene family)
- IFNB1 (interferon beta 1)
- TLR4 (toll like receptor 4)
- CST3 (cystatin C)
- SLC6A19 (solute carrier family 6 member 19)
- IRF7 (interferon regulatory factor 7)
- IRF3 (interferon regulatory factor 3)
- COG6 (component of oligomeric golgi complex 6)
- SLC7A6 (solute carrier family 7 member 6)
- BAX (BCL2 associated X, apoptosis regulator)
- ENDOU (endonuclease, poly(U) specific)
- APC (APC regulator of Wnt signaling pathway)
- STXBP2 (syntaxin binding protein 2)
- BTD (biotinidase)
- TLR2 (toll like receptor 2)
- MAL (mal, T cell differentiation protein (MAL blood group))
- ABO (ABO, alpha 1-3-N-acetylgalactosaminyltransferase and alpha 1-3-galactosyltransferase)
- SLC7A11 (solute carrier family 7 member 11)
- TNF (tumor necrosis factor)
- IVD (isovaleryl-CoA dehydrogenase)
- OTC (ornithine transcarbamylase)
- CCL5 (C-C motif chemokine ligand 5)
- SLC7A1 (solute carrier family 7 member 1)
- FDPS (farnesyl diphosphate synthase)
- PAH (phenylalanine hydroxylase)
- CFP (complement factor properdin)
- TLR9 (toll like receptor 9)
- ASL (argininosuccinate lyase)
- MYH7 (myosin heavy chain 7)
- SLC7A5 (solute carrier family 7 member 5)
- SLC7A2 (solute carrier family 7 member 2)
- C3 (complement C3)
- SLC7A8 (solute carrier family 7 member 8)
- TAT (tyrosine aminotransferase)
- CD4 (CD4 molecule)
- CXCL10 (C-X-C motif chemokine ligand 10)
- LAT2 (linker for activation of T cells family member 2)
